Human adenovirus 1 fiber
Homo sapiens, Enrichr library Virus-Host PPI P-HIPSTer 2020

Set type: human proteins that interact, or are predicted to interact, with a virus or viral protein
Resource: http://phipster.org/

Genes (230):
A8MQB9, A8MYG8, ABTB1, ABTB2, ABTB3, ACAP1, ACAP2, ACAP3, AGAP1, AGAP2, AGAP3, ANK1, ANK2, ANK3, ANKAR, ANKDD1A, ANKDD1B, ANKEF1, ANKFY1, ANKHD1, ANKIB1, ANKK1, ANKLE2, ANKMY1, ANKMY2,
ANKRA2, ANKRD1, ANKRD10, ANKRD11, ANKRD12, ANKRD13B, ANKRD13C, ANKRD16, ANKRD17, ANKRD18A, ANKRD18B, ANKRD19P, ANKRD2, ANKRD20A1, ANKRD20A2P, ANKRD20A3P, ANKRD20A4P, ANKRD20A5P, ANKRD20A8P, ANKRD22, ANKRD23, ANKRD24, ANKRD26, ANKRD26P1, ANKRD27,
ANKRD28, ANKRD29, ANKRD30A, ANKRD30B, ANKRD30BL, ANKRD31, ANKRD33, ANKRD33B, ANKRD34B, ANKRD35, ANKRD36, ANKRD36B, ANKRD36C, ANKRD37, ANKRD39, ANKRD42, ANKRD44, ANKRD49, ANKRD50, ANKRD52, ANKRD53, ANKRD54, ANKRD55, ANKRD6, ANKRD60,
ANKRD61, ANKRD62, ANKRD63, ANKRD65, ANKRD66, ANKRD7, ANKRD9, ANKS1A, ANKS1B, ANKS3, ANKS4B, ANKS6, ANKZF1, APP, ARAP1, ASAP1, ASB1, ASB10, ASB11, ASB12, ASB13, ASB14, ASB15, ASB16, ASB18,
ASB2, ASB3, ASB4, ASB5, ASB6, ASB7, ASB8, ASB9, ASPG, ASZ1, BARD1, BCOR, BCORL1, BTNL2, CAMTA2, CASKIN1, CASKIN2, CDKN2A, CDKN2B, CDKN2C, CDKN2D, CLIP3, CLIP4, CLPB, CTTNBP2,
CXADR, DAPK1, DGKI, DGKZ, EHMT1, EHMT2, ESPN, ESPNL, FANK1, FEM1A, FEM1B, FEM1C, GABPB1, GABPB2, GIT2, GLS, GLS2, GPANK1, GRB2, HACE1, HECTD1, IBTK, ILK, INVS, ITGA4,
KANK1, KANK2, KANK3, KANK4, KIDINS220, LRRK2, MIB1, MIB2, MPHOSPH8, MSN, MTPN, NFKB1, NFKB2, NFKBIA, NFKBIB, NFKBID, NFKBIE, NFKBIL1, NFKBIZ, NOTCH1, NOTCH2, NOTCH3, NOTCH4, NUDT12, OSBPL1A,
PLA2G6, POTEA, POTEB, POTEB2, POTEC, POTED, POTEE, POTEF, POTEG, POTEH, POTEI, POTEJ, POTEM, PPP1R12A, PPP1R12B, PPP1R12C, PPP1R13B, PPP1R13L, PPP1R16A, PPP1R16B, PPP1R27, PSMD10, RAI14, RFXANK, RIPK4,
RNASEL, SHANK1, SHANK3, SLF1, SNCAIP, SOWAHC, SRC, STAT1, STAT3, TANC1, TANC2, TEX14, TNKS, TNKS2, TNNI3K, TONSL, TP53BP2, TRANK1, TRPA1, TRPC1, TRPC5, TRPV5, UACA, UBC, USH1G,
VCAM1, VSIG8, VTCN1, ZDHHC13, ZDHHC17
